# nijmegen

Organism: Homo sapiens
Source: Harmonizome dataset GeneRIF Biological Term Annotations
Set type: biological term
Association: gene-biological term associations from literature-supported statements describing functions of genes
Measurement: association by literature curation

Genes (10):
- MYC (MYC proto-oncogene, bHLH transcription factor)
- ATR (ATR checkpoint kinase)
- MRE11 (MRE11 double strand break repair nuclease)
- PCSK9 (proprotein convertase subtilisin/kexin type 9)
- IGF1R (insulin like growth factor 1 receptor)
- TP53 (tumor protein p53)
- RPA1 (replication protein A1)
- RAD50 (RAD50 double strand break repair protein)
- NBN (nibrin)
- TERT (telomerase reverse transcriptase)
